Organism: Mus musculus
Source: TransmiR v3, ChIP-seq

Level 1: binding at a predicted promoter (4):
- mmu-mir-101c
- mmu-mir-1945
- mmu-mir-5104b
- mmu-mir-7073

Level 2: binding at a promoter supported by high-throughput data (6):
- mmu-mir-1958
- mmu-mir-5621
- mmu-mir-7046
- mmu-mir-7052
- mmu-mir-7054
- mmu-mir-7237

Transcription factor: Cxxc5 (CXXC finger 5)
